Gene list: mesendoderm development (GO:0048382)
Species: Danio rerio
Database: FishEnrichr library GO Biological Process GeneRIF
Set type: genes linked to the term through PubMed papers that mention both

Genes (16):
- lft1 (lefty1)
- ndr2 (nodal-related 2)
- lft2 (lefty2)
- cxcr4a (C-X-C motif chemokine receptor 4a)
- siah2l (seven in absentia homolog 2 (Drosophila)-like)
- aplnrb (apelin receptor b)
- 192346
- aplnra (apelin receptor a)
- tdgf1 (teratocarcinoma-derived growth factor 1)
- ndr1 (nodal-related 1)
- apela (apelin receptor early endogenous ligand)
- osr1 (odd-skipped related transcription factor 1)
- net1 (neuroepithelial cell transforming 1)
- rnf111 (ring finger protein 111)
- gdf3 (growth differentiation factor 3)
- dre-mir-430b-10 (microRNA 430b-10)
